GLI2 human tf ARCHS4 coexpression
Homo sapiens, Enrichr library ARCHS4 TFs Coexp

Set type: genes whose expression correlates most with the named gene across public RNA-seq samples
Resource: http://amp.pharm.mssm.edu/archs4

Genes (299):
EPHA1, ABHD12B, VRTN, LLGL1, PHC1, TENM3, LAMC1, PLXNA1, DHFR, KHDRBS1, ZIC3, YAP1, TBC1D16, RCN1, NAV2, EFS, PCDH18, PTCH1, OBSL1, CYCSP35, SELENON, GPR176, CD24P4, VASH2, SNX19P3,
HNRNPA1, SERPINH1, PTK7, MYH10, SEPHS1, HMGA2, AJUBA, GULP1, CKAP4, PTPN13, DCHS1, RBPMS, TEAD1, DBN1, XRCC5, ILF3, SOX12, LOXL2, EXTL2, KLHL23, RCC2, TET1, RAB34, TEAD2, PIMREG,
ZIC2, ACVR2B, SALL1, TRIM24, NONO, DPYSL4, RND2, SIX5, KNOP1, AUTS2, WNT5B, PAICS, CRIPTO, SCUBE1, CDC25A, HES3, TRIM71, GTSE1, FSTL1, IGDCC3, TMEM97, MARVELD1, MEGF8, NASP, CHAF1A,
SEMA6A, TCF3, MAGED4B, SFRP2, TRIM28, RAI14, ZMYM3, SYDE1, SMARCC1, IGF2BP2, IGF2BP3, TIMELESS, CHD7, LRRK1, NXN, RP11-760D2.7, NANOG, SALL2, PLEKHG4B, BEND3, GJC1, SIX3, HNRNPA0, ARMCX2, FKBP10,
RHBDL3, AMOTL2, TRIM60P18, DPPA4, PAWR, FGFR1, QSER1, CYP2S1, LARP7, LUC7L3, KIRREL1, CBX1, C13orf42, COL2A1, MEGF10, HSPE1, CBX2, LOC102724560, MAGI1, EXTL3, PLEKHA8, SCARF2, ABL1, FBN3, HNRNPAB,
CLDN6, NME4, USP44, CACNG7, NES, MID1, GJA1, VCL, DNMT3B, CHEK1, PARD3, KDM1A, APELA, FSCN1, PTPN14, ARID3B, SFRP1, TSPAN11, SYNGAP1, COL1A1, CACHD1, MARCKSL1, COL4A2, ZBTB12, COL5A1,
ZNF219, TEAD3, NT5DC2, EFNB2, ZIC5, FGD1, RAB13, ROBO1, GPX8, GLI3, FERMT2, GPC1, SPRY4, MPDZ, TSPAN18, SDK2, TENT5B, TARDBP, NLGN2, ADH5, BCL9, SALL4, PSIP1, CECR2, ALDH7A1,
ZNF738, ADAMTS19, JARID2, HNRNPA2B1, HIP1, ADAMTS12, NLGN4X, LIN28A, JADE1, SINHCAF, VANGL2, KIF26A, SMO, KIF4A, ZNF618, CALD1, PTPRS, TTYH3, SPINDOC, RPL39L, SEPTIN11, IL17RD, ROR1, NEO1, SLC16A1,
PCGF2, CBS, SOX2, CIB2, ZNF532, FRAS1, MEST, NACC1, TMEM47, FZD2, HHLA1, RBPMS2, MDK, SH3BP4, PRDM14, NAV1, FZD8, LMNB2, RP11-240B13.2, GFPT2, WSCD1, NYNRIN, SNRPF, IGLON5, SLC7A3,
TCF7L1, BOC, HNRNPD, SGO1, IPO9, CBX5, RP11-486M3.3, POLR3G, ZFP42, GPC4, UBFD1, SMARCA4, SOSTDC1, FZD7, SOX1, TUBB, ADAMTS7, HELLS, MTA3, DZIP1, SAE1, ZNF462, MFGE8, NFATC4, SLC16A2,
PHGDH, COL26A1, AIF1L, TERF1, POU5F1, L1TD1, PODXL, WWC2, DLG5, LDHB, P3H3, COL4A6, LRRN1, POU2F1, SEMA3A, HMGB3, CRB2, IPO5, SPSB4, NLN, IGFBP2, CNMD, PFAS, CHD4, SALL3,
KIF7, KPNB1, CTBP2, NUCKS1, FOXG1, RCOR2, LRP6, PTMS, MRC2, ZSCAN10, CD276, NIPSNAP1, PXDN, CDH2, ADGRL2, CDON, RPL23AP44, SH3PXD2B, ADGRA3, MFAP2, ANOS1, FBXL7, ZNF423, PHC1P1
